cyclic-di-GMP binding
Mus musculus, Gene Ontology annotations

Binding to cyclic-di-GMP, cyclic dimeric guanosine monophosphate.

Identifier: GO:0035438
Synonyms: 3',5'-cyclic di-GMP binding; c-di-GMP binding; cyclic dinucleotide di-GMP binding
Parent terms: is a cyclic nucleotide binding; is a guanyl ribonucleotide binding; is a anion binding
Aspect: molecular function
Evidence codes: IBA biological aspect of ancestor; IDA direct assay; IEA electronic annotation; ISO sequence orthology

Genes annotated directly (1):
- Sting1 (stimulator of interferon response cGAMP interactor 1): enables, IDA PMID:21947006; IDA PMID:26300263; IBA; IEA; 1 more
